microRNA: mmu-miR-669k-3p
Species: Mus musculus
Database: DIANA-TarBase v9

Targets supported by HITS-CLIP (344):
Elovl6, Faah, Kif14, Kbtbd2, Pafah1b1, Bach2, Nudcd1, Cdk6, Vps35, Kdm2a, Arl8b, Ubxn4, Sec61a1, Nfat5, Dhx58, Mapk8ip3, Brwd1, Gpr137b, Dusp16, Zfr, Ppp1r3b, Copb1, Myo18a, Nsd1, Gopc,
Ulk1, Rsbn1, Sfmbt1, Hace1, Plekhb2, Baz1a, Sec11c, Nxt2, Nlk, L3mbtl3, Cdk17, Map3k2, Stx12, Clcn5, Usp9x, Stk35, Trpm7, Crebrf, Pten, Mmd, Picalm, Vps13a, Adamts6, Frs2, Ahctf1,
Nckap1, Inf2, Ythdf3, Inpp4a, Nup153, Eif4e3, Prr11, Qser1, Ado, Sacm1l, Thoc2, Atp13a3, Bend4, Myc, Fbxo8, Gls, Crem, Wdr82, Cdk19, Arhgap5, Satb1, Chd9, Eea1, Bcl11b, Spag9,
Fen1, Cyp51, Otud4, Klhdc2, Paics, Top2b, Fbxw7, Serinc5, Vps37a, Cpne3, Mtfr1, Msl1, Zfp760, Sp3, Yaf2, Dhx15, Spryd7, Dnajc13, Trpc4ap, Tcf25, Rnf139, Cnot6l, Hook1, Prpf4b, Ddi2,
Washc4, Far1, Zbtb10, Serp1, Csnk1d, Uchl5, Fbxl3, Ipo7, Kmt2e, Zfp951, Arl6ip6, Tm9sf2, Dnm1l, Slc25a25, Cblb, Dennd4a, Trp53inp1, Dgkz, Rhoq, Aacs, Rnf103, Ppp3cb, Rnf38, Tial1, Serbp1,
Thap12, Ints2, Fhip1b, Fancm, Apc, Dipk2a, Galnt7, Stam, Ugcg, Casd1, Prrt2, Nfyb, Dkc1, Ccr7, Wsb1, Senp2, Dcaf8, Pura, Mycbp2, Mbtd1, Msl2, Prpf3, Cpsf6, Arid2, Ncapg2,
Firrm, Mylip, Cab39, Dyrk2, Tut4, Ero1a, Dmtf1, Scd1, Casp3, Cnot6, Ammecr1, Kdm4c, Trib1, Hbs1l, Tnrc6b, Tfam, Klf3, Mbnl1, Sesn3, Sar1b, Mef2c, Pitpna, Bri3bp, Eef2k, Arid1a,
Baz2a, Kif2a, Ptpn12, Itgb7, Map3k5, Tmem45a, Ankrd52, Foxj3, Kansl1, Huwe1, Pum2, Snx6, Xpo1, Sec61a2, Pcnx1, Ubr5, Igf2bp3, Btbd10, Tmem33, Sdha, Pitpnc1, Vezf1, Rnf152, Gabpa, Smarca5,
BC005537, Mapk6, Med19, Plagl2, Il4ra, Arih1, Sbno1, Atrx, Pik3r1, Arhgef3, Phactr2, Btaf1, Tor1aip2, Synj1, Rictor, Myo1c, Lcorl, Zfp106, Tmed8, Tent5a, Papola, Apool, Magoh, Mtdh, Krit1,
Gata3, Nup188, Xbp1, Purb, Acsl3, Sh3kbp1, Gnaq, Samtor, Slc5a3, Paip1, Agfg1, Tshz1, Chaf1a, Syf2, Zbtb20, Twf1, Eps15l1, Gabpb2, Lrr1, Clasp2, Ankib1, Slc33a1, Copa, Golt1b, Crk,
Septin11, Zfp644, Tomm70a, Ubr1, Ap1g1, Dnajc7, Zfp280d, Tsc22d3, Fam193a, Lonrf1, Egln1, Ap3b1, Ubxn7, Rab34, Cited2, Med13l, Lrp12, Cand1, Ddx17, Kat6a, Tigit, Cish, Zeb2, Ripor2, Srp68,
Pds5a, Tbl1x, Csnk1a1, Fxr1, Cyld, Pcx, Brd4, Phka2, Zfp207, Zfp292, Cdc16, Cdkn2d, Hectd1, Ckap5, Ivns1abp, Ash1l, Wtap, Klhl15, Zfp148, Sdcbp, Mideas, Wdr3, Klhl28, Nptn, Jarid2,
Sertad2, Tgfbr3, Sos2, Lyst, Tubgcp5, Mrps7, Tbc1d30, Helz2, Exoc4, Hpcal1, Fos, Zfp800, Tnfrsf4, Ncoa1, Brwd3, Cbx6, Fam162a, Tti1, Cdc27, Pou2f1, Cops3, Erbin, Rnf146, Slc71a2, Fbxo11,
Sec24a, Snrk, Denr, Eif4a2, Fubp3, Bltp1, Rap1b, Mkln1, Rap1a, Rest, Elf2, Ppp1cb, Rora, Prep, Gzf1, Cltc, Ubr4, Add3, Atr
